Gene list: ARHGEF25
Species: Homo sapiens
Database: Harmonizome dataset Pathway Commons Protein-Protein Interactions
Description: Rho guanine nucleotide exchange factor (GEF) 25. Rho GTPases alternate between an inactive GDP-bound state and an active GTP-bound state, and GEFs facilitate GDP/GTP exchange. This gene encodes a guanine nucleotide exchange factor (GEF) which interacts with Rho GTPases involved in contraction of vascular smooth muscles, regulation of responses to angiotensin II and lens cell differentiation. Multiple transcript variants encoding different isoforms have been found for this gene. [provided by RefSeq, Jan 2012] (NCBI Entrez Gene Database, 115557)
Link: http://www.ncbi.nlm.nih.gov/gene/115557
Set type: interacting protein
Association: protein-protein associations from low-throughput or high-throughput protein-protein interaction data
Measurement: association by data aggregation

Genes (7):
CDC42, PRKCG, RAC1, RHOA, RHOB, RHOC, SMAD1
